PMC7849836-fcell-08-610570.nxml--Down-regulated Genes
Homo sapiens, Enrichr library Rummagene signatures

Study: PMC7849836
Set type: gene sets mined from supplementary tables of open-access papers
Resource: https://rummagene.com/

Labelled down (15):
BMP2, BMP3, CD36, COL2A1, CSF3, GLI1, ICAM1, ITGAM, MMP10, MMP9, NOG, SMAD3, SP7, SPP1, TGFB3
